Ppp1r9a
Mus musculus, miEAA, miRTarBase mature

microRNAs (3):
mmu-miR-181a-5p, mmu-miR-26a-5p, mmu-miR-340-5p
